negative regulation of angiotensin-activated signaling pathway
Sus scrofa, Gene Ontology annotations

Any process that stops, prevents, or reduces the frequency, rate or extent of the angiotensin-activated signaling pathway.

Identifier: GO:0110062
Parent terms: is a negative regulation of G protein-coupled receptor signaling pathway; is a regulation of angiotensin-activated signaling pathway
Regulates: negatively regulates angiotensin-activated signaling pathway
Aspect: biological process
Evidence codes: IEA electronic annotation

Genes annotated directly (1):
- PPP3CA (protein phosphatase 3 catalytic subunit alpha): involved in, IEA
